Gene list: neurotransmitter receptor diffusion trapping
Species: Homo sapiens
Database: Harmonizome dataset GO Biological Process Annotations 2023
Link: http://amigo.geneontology.org/amigo/term/GO_0099628
Set type: biological process
Association: gene-biological process associations from curated gene annotations
Measurement: association by literature curation

Genes (8):
- CACNG2 (calcium voltage-gated channel auxiliary subunit gamma 2)
- CACNG3 (calcium voltage-gated channel auxiliary subunit gamma 3)
- CACNG4 (calcium voltage-gated channel auxiliary subunit gamma 4)
- CACNG5 (calcium voltage-gated channel auxiliary subunit gamma 5)
- CACNG7 (calcium voltage-gated channel auxiliary subunit gamma 7)
- CACNG8 (calcium voltage-gated channel auxiliary subunit gamma 8)
- DLG4 (discs large MAGUK scaffold protein 4)
- GPHN (gephyrin)
